Organism: Schizosaccharomyces pombe
Source: Gene Ontology annotations
Aspect: molecular function
Evidence codes: IDA direct assay

Genes annotated directly (1):
- pcs2 (phytochelatin synthetase): enables, IDA PMID:12905027

GO term: cadmium ion binding
Binding to a cadmium ion (Cd).
Identifier: GO:0046870
Synonyms: cadmium binding; Cd ion binding
Parent terms: is a transition metal ion binding
